Organism: Homo sapiens
Source: miEAA, GO Annotations indirect mature

microRNAs (38):
hsa-miR-4781-3p, hsa-miR-190a-3p, hsa-miR-655-5p, hsa-miR-6501-5p, hsa-miR-5007-3p, hsa-let-7e-5p, hsa-miR-34a-5p, hsa-miR-4423-5p, hsa-miR-6866-5p, hsa-miR-335-3p, hsa-miR-27b-3p, hsa-let-7a-5p, hsa-miR-24-3p, hsa-miR-744-3p, hsa-miR-570-3p, hsa-miR-1251-3p, hsa-miR-532-5p, hsa-miR-7-2-3p, hsa-miR-192-5p, hsa-miR-215-5p, hsa-miR-877-5p, hsa-miR-31-3p, hsa-miR-7-1-3p, hsa-miR-627-3p, hsa-miR-10a-3p,
hsa-miR-1303, hsa-miR-3674, hsa-miR-19b-3p, hsa-miR-431-5p, hsa-miR-106b-3p, hsa-miR-4732-5p, hsa-miR-6832-5p, hsa-miR-193a-5p, hsa-miR-26b-5p, hsa-miR-5011-5p, hsa-miR-483-5p, hsa-miR-513a-5p, hsa-miR-27a-3p

microRNA set: histone mRNA metabolic process (GO:0008334)
